Organism: Homo sapiens
Source: Enrichr library Cancer Cell Line Encyclopedia
Set type: genes highly expressed in a cancer cell line relative to other lines
Resource: https://portals.broadinstitute.org/ccle/home

Genes (188):
SCNN1G, BCORL1, FIBIN, PPP1R21, MAMSTR, TUBB4A, DNM3OS, IFT70B, PRRT1, HOXC4, FGF14, TEX11, LOC100132735, PCDHB3, LOC100506983, COX15, NAA11, DUSP13B, SAGE1, TOM1L2, CEP85L, SALL4, RGS8, LMO4, LOC100507033,
MINDY1, VAX2, DLX5, SLC25A30, FXYD1, MALRD1, SLC34A2, HOXC5, CATSPER3, ERO1B, BCAS3, LOC100506816, ABCA5, ARMH3, SIX2, ANO3, TTLL6, KCNN1, DOCK3, LOC100507332, GABRD, LOC440356, FGF14-IT1, APC, LOC284648,
TCF7L1, LIN28A, TMEM35A, FAM225A, ETFBKMT, LOC100505727, LOC647323, HOXC12, BRINP3, KCNJ4, GPR158, DLX6, TBX2, SLC45A1, BAHD1, PBX2, LOC404266, VASH1, CLDN11, ALDH8A1, CSMD1, NUDT9, SYPL2, DMRT3, ARHGDIG,
CCNJL, MAGIX, TRERF1, SOX9-AS1, TMEM88, CYB5B, ALDH7A1, IRX5, LOC100505920, SAMD8, GPRIN3, RGS11, ENO3, PHYHD1, HOTAIR, FZD8, CPT2, FGF11, ZKSCAN3, SAXO6, LOC100507403, TPTE2P6, ESRRB, RCOR2, FOXA2,
CLASP2, FRMD3, MYOC, SYCE3, GAD1, MTA2, C8G, COQ10A, SLC68A1, HOXA13, AHCYL1, DNM3, TFCP2L1, NRG2, PARD6G, PITX1, SLC7A14, ZNF668, USF1, CALCOCO2, FGFR2, SLC30A3, ADAM2, MAT1A, KIT,
CASC15, TBX1, NDUFS2, MYO3B, PCDHB8, SMAD3, PRL, PCDHB13, ZFR2, TLE3, EDARADD, LOC100505942, ZFHX2, WNT2B, ABHD1, BBOX1, KCNRG, CNNM2, AMBRA1, ENKUR, PLPP7, LOC100507077, TRUB1, ASPNAT, SCNN1B,
RGS16, SLC17A7, UBR2, MRPL28, CALCRL, AFG2A, KISS1R, TMPRSS2, SLC7A10, MRPS22, LRFN5, F2RL2, DMP1, CA11, ACAD10, LINC00261, IBSP, MAP2K6, PLCD4, CA14, FAM53A, LOC100507106, MCHR1, CCDC106, CFAP47,
LINC00324, ELOVL3, EGR4, HES7, BCAS1, HOXC13, ABCA9, PIGC, ARX, NPL, MAGEC2, NAA20, SCP2

Gene list: OVK18 OVARY
